Organism: Homo sapiens
Source: Probes & Drugs

Targets (10):
- ALDH1A1 (aldehyde dehydrogenase 1 family member A1): biochemical pActivity 4.8
- HPGD (15-hydroxyprostaglandin dehydrogenase): biochemical pActivity 5.05
- HSD17B10 (hydroxysteroid 17-beta dehydrogenase 10): biochemical pActivity 4.4
- KMT2A (lysine methyltransferase 2A): biochemical pActivity 5.15
- L3MBTL1 (L3MBTL histone methyl-lysine binding protein 1): biochemical pActivity 4.5
- MAPT (microtubule associated protein tau): biochemical pActivity 4.75
- MEN1 (menin 1): biochemical pActivity 5.15
- POLB (DNA polymerase beta): biochemical pActivity 4.7
- RORC (RAR related orphan receptor C): biochemical pActivity 6.6
- TSHR (thyroid stimulating hormone receptor): biochemical pActivity 4.6

Compound: WAY-627451
